Organism: Homo sapiens
Source: Harmonizome dataset Reactome Pathways 2014
Set type: pathway

Genes (71):
AAAS, AGO1, AGO2, H2AB1, H2AC14, H2AC18, H2AC20, H2AC4, H2AC6, H2AC7, H2AX, H2AZ1, H2BC1, H2BC11, H2BC12, H2BC12L, H2BC13, H2BC14, H2BC15, H2BC17, H2BC21, H2BC26, H2BC3, H2BC4, H2BC5,
H2BC9, H3-3A, H3C1, H3C15, H4C1, IPO8, NUP107, NUP133, NUP153, NUP155, NUP160, NUP188, NUP205, NUP210, NUP214, NUP35, NUP37, NUP42, NUP43, NUP50, NUP54, NUP58, NUP62, NUP85, NUP88,
NUP93, NUP98, POLR2A, POLR2B, POLR2C, POLR2D, POLR2E, POLR2F, POLR2G, POLR2H, POLR2I, POLR2J, POLR2K, POLR2L, POM121, RAE1, RAN, RANBP2, SEH1L, TNRC6A, TPR

Set: Transcriptional regulation by small RNAs
Link: http://www.reactome.org/PathwayBrowser/#/R-HSA-5578749
